SREBF2 (sterol regulatory element binding transcription factor 2)
Homo sapiens, TFLink, small-scale evidence

Targets (34):
- INSIG1 (insulin induced gene 1): chromatin immunoprecipitation assay, inferred by curator [GTRD, ReMap, TFactS_via_DoRothea]; PMID 22761861, 27924024, 29126285, 15073165
- PTGS2 (prostaglandin-endoperoxide synthase 2): chromatin immunoprecipitation assay, inferred by curator [GTRD, TFactS_via_DoRothea]; PMID 15716578, 22761861, 27924024
- FDPS (farnesyl diphosphate synthase): chromatin immunoprecipitation assay, inferred by curator [GTRD, ReMap, TRRUST]; PMID 20450493, 29087512, 29126285, 27924024
- LDLR (low density lipoprotein receptor): chromatin immunoprecipitation assay, inferred by curator [GTRD, ReMap, TRRUST]; PMID 29126285, 22153697, 17448444, 27924024, 21123766, 29087512 and 1 more
- FDFT1 (farnesyl-diphosphate farnesyltransferase 1): chromatin immunoprecipitation assay, inferred by curator [GTRD, TFactS_via_DoRothea, TRRUST]; PMID 22761861, 27924024, 9575211, 29087512, 11008488, 11111077
- PPARG (peroxisome proliferator activated receptor gamma): chromatin immunoprecipitation assay, inferred by curator [GTRD, TRRUST]; PMID 29087512, 27924024, 10409739
- ABCA1 (ATP binding cassette subfamily A member 1): chromatin immunoprecipitation assay, inferred by curator [GTRD, TFactS_via_DoRothea, TRRUST]; PMID 16901265, 15922656, 15358760, 22761861, 27924024, 29087512
- HNF4A (hepatocyte nuclear factor 4 alpha): inferred by curator [TRRUST]; PMID 19179483, 29087512
- PRSS8 (serine protease 8): inferred by curator [TRRUST]; PMID 16806080, 29087512
- ACOT7 (acyl-CoA thioesterase 7): chromatin immunoprecipitation assay, electrophoretic mobility shift assay, inferred by curator [GTRD, HTRI, ReMap, TRRUST]; PMID 29126285, 16335799, 27924024, 29087512, 22900683
- STARD4 (StAR related lipid transfer domain containing 4): chromatin immunoprecipitation assay, inferred by curator [GTRD, ReMap, TFactS_via_DoRothea]; PMID 22761861, 15760897, 29126285, 27924024
- LRP1 (LDL receptor related protein 1): chromatin immunoprecipitation assay, electrophoretic mobility shift assay, inferred by curator [GTRD, HTRI, ReMap, TFactS_via_DoRothea, TRRUST]; PMID 29126285, 20980003, 22761861, 27924024, 29087512, 16697011 and 1 more
- FAS (Fas cell surface death receptor): chromatin immunoprecipitation assay, inferred by curator [GTRD, TRRUST]; PMID 27924024, 29087512, 9300785
- CETP (cholesteryl ester transfer protein): inferred by curator [TFactS_via_DoRothea]; PMID 10393213, 22761861
- ABCG8 (ATP binding cassette subfamily G member 8): inferred by curator [TRRUST]; PMID 21123766, 29087512
- PLA2G6 (phospholipase A2 group VI): chromatin immunoprecipitation assay, inferred by curator [GTRD, TFactS_via_DoRothea]; PMID 15450207, 22761861, 27924024
- LRP1B (LDL receptor related protein 1B): electrophoretic mobility shift assay, inferred by curator [HTRI]; PMID 16697011, 22900683
- FASN (fatty acid synthase): chromatin immunoprecipitation assay, inferred by curator [GTRD, ReMap, TRRUST]; PMID 27924024, 29087512, 29126285, 9300785
- HMGCR (3-hydroxy-3-methylglutaryl-CoA reductase): chromatin immunoprecipitation assay, inferred by curator [GTRD, TRRUST]; PMID 19288057, 27924024, 29087512, 17448444
- SQLE (squalene epoxidase): chromatin immunoprecipitation assay, inferred by curator [GTRD, ReMap, TFactS_via_DoRothea]; PMID 29126285, 17027328, 12083769, 22761861, 27924024
- FABP6 (fatty acid binding protein 6): chromatin immunoprecipitation assay, inferred by curator [GTRD, TRRUST]; PMID 11684682, 29087512, 27924024
- PCSK9 (proprotein convertase subtilisin/kexin type 9): chromatin immunoprecipitation assay, inferred by curator [GTRD, ReMap, TRRUST]; PMID 29126285, 22288532, 17448444, 17921436, 27924024, 21123766 and 1 more
- PON1 (paraoxonase 1): electrophoretic mobility shift assay, inferred by curator [HTRI, TRRUST]; PMID 20728021, 29087512, 22900683
- EBP (EBP cholestenol delta-isomerase): chromatin immunoprecipitation assay, inferred by curator [GTRD, TFactS_via_DoRothea]; PMID 22761861, 12855700, 27924024
- PCYT2 (phosphate cytidylyltransferase 2, ethanolamine): chromatin immunoprecipitation assay, inferred by curator [GTRD, ReMap, TFactS_via_DoRothea]; PMID 11483628, 22761861, 29126285, 27924024
- NPC1L1 (NPC1 like intracellular cholesterol transporter 1): chromatin immunoprecipitation assay, inferred by curator [GTRD, HTRI, ReMap, TFactS_via_DoRothea, TRRUST]; PMID 29126285, 21527728, 20460578, 22761861, 27924024, 21123766 and 3 more
- LIPC (lipase C, hepatic type): inferred by curator [TRRUST]; PMID 29087512, 15721010
- ABCG5 (ATP binding cassette subfamily G member 5): inferred by curator [TRRUST]; PMID 21123766, 29087512
- ACLY (ATP citrate lyase): chromatin immunoprecipitation assay, inferred by curator [GTRD, TFactS_via_DoRothea]; PMID 22761861, 10777536, 27924024
- TM7SF2 (transmembrane 7 superfamily member 2): chromatin immunoprecipitation assay, inferred by curator [GTRD, TFactS_via_DoRothea]; PMID 20138239, 22761861, 27924024
- PON2 (paraoxonase 2): chromatin immunoprecipitation assay, inferred by curator [GTRD, TRRUST]; PMID 27924024, 29087512, 19497963
- MTTP (microsomal triglyceride transfer protein): chromatin immunoprecipitation assay, electrophoretic mobility shift assay, inferred by curator [GTRD, HTRI, TFactS_via_DoRothea, TRRUST]; PMID 22761861, 27924024, 29087512, 22900683, 10455139
- NPC1 (NPC intracellular cholesterol transporter 1): chromatin immunoprecipitation assay, inferred by curator [GTRD, ReMap, TFactS_via_DoRothea]; PMID 22761861, 18272928, 29126285, 27924024
- CYP4F2 (cytochrome P450 family 4 subfamily F member 2): inferred by curator [TFactS_via_DoRothea]; PMID 17142457, 22761861
